# Monocyte Nasopharynx Human

Organism: Homo sapiens
Source: Enrichr library CellMarker 2024
Set type: marker genes of a cell type
Resource: http://bio-bigdata.hrbmu.edu.cn/CellMarker/

Genes (17):
- APOBEC3B (apolipoprotein B mRNA editing enzyme catalytic subunit 3B)
- S100A12 (S100 calcium binding protein A12)
- FPR1 (formyl peptide receptor 1)
- CCL20 (C-C motif chemokine ligand 20)
- S100A8 (S100 calcium binding protein A8)
- G0S2 (G0/G1 switch 2)
- TIMP1 (TIMP metallopeptidase inhibitor 1)
- S100A9 (S100 calcium binding protein A9)
- VCAN (versican)
- FCN1 (ficolin 1)
- CCL2 (C-C motif chemokine ligand 2)
- SOD2 (superoxide dismutase 2)
- IL1RN (interleukin 1 receptor antagonist)
- CXCL8 (C-X-C motif chemokine ligand 8)
- EREG (epiregulin)
- IL1B (interleukin 1 beta)
- S100A4 (S100 calcium binding protein A4)
